Organism: Homo sapiens
Source: Harmonizome dataset DisGeNET Gene-Phenotype Associations
Set type: phenotype
Association: gene-phenotype associations curated from genetic association studies
Measurement: genetic association by data aggregation from genome-wide association and other genetic association studies

Genes (79):
ACKR3, ADGRE2, ADH1B, ADH1C, ADH4, ADRA1A, ADRA2B, AKR1A1, ALDH1A1, ALDH2, AVP, BRS3, CBLIF, CD47, CSE1L, CXCL10, CXCR6, CYP26A1, DLST, EDNRA, EPCAM, EPHB4, FH, GPR42, GPT,
HCAR2, HNF4A, HOXD13, HPGD, HPGDS, HRAS, IL10, IL18, IL1B, IL2, ISG15, KIF1B, LPAR2, MAPK3, MAX, MDH2, MT-CO2, OAS1, OPRM1, OXT, PDE5A, PLA2G4A, PLA2G4C, PLA2G6, PNPLA2,
PTGDR, PTGDS, PTGES, PTGS1, PTGS2, PTPN11, REEP5, RET, SCN9A, SDHA, SDHAF2, SDHB, SDHC, SDHD, SELE, SLC25A11, SSB, SST, SSTR4, TFDP1, TGFB1, TLR3, TLR4, TMEM127, TPSAB1,
TRPV1, VHL, VIP, VWF

Gene set: Flushing
Link: https://www.disgenet.org/browser/0/1/0/C0016382
